Organism: Mus musculus
Source: Rat Genome Database disease ontology annotations
Evidence codes: IMP mutant phenotype; ISO sequence orthology

Genes annotated directly (3):
- Tln1 (talin 1): ISO from ClinVar PMID:25741868
- Ptprb (protein tyrosine phosphatase receptor type B): treatment, IMP PMID:31348125
- Pon1 (paraoxonase 1): susceptibility, ISO PMID:24808988

Disease: capillary leak syndrome
A capillary disease characterized by hypotension, hypoalbuminemia, and hemoconcentration resulting from fluid and protein leakage out of capillaries into surrounding tissues.
Identifier: DOID:14400
Synonyms: capillary leak syndromes; Clarkson disease; clinical capillary leak syndrome; systemic capillary leak syndrome
Parent terms: is a capillary disease; is a syndrome
